Set: H3K27me3 fibroblast of dermis hg19
Species: Homo sapiens
Database: Enrichr library ENCODE Histone Modifications 2015
Set type: genes marked by a histone modification in a cell type, from ChIP-seq
Resource: http://genome.ucsc.edu/ENCODE/downloads.html

Genes (1999):
OLFM2, GDF1, TM6SF2, PAK5, BMP8A, ELAVL3, MRAP2, MIR3910-1, SORCS1, LRRC58, LRRC38, HCRT, CCDC39, SAMD7, MT1M, GPRIN3, SCIN, SLC16A6, LINC00426, TBX20, FILIP1, KSR2, CD1D, PLCG2, LOC201477,
PCDHAC1, SCNN1B, RAP1GAP2, CD70, CX3CL1, NRIP2, KIF25, IL17B, TNFRSF10C, GUCY1A1, NR1D2, PSKH2, ACADL, EFNA4, SACK1H, TPD52L3, RHOV, GPRC5C, GZMM, PKP2, KIF19, PDE4B, MMP23B, DHDH, PAPOLB,
NME9, GYS2, HCN1, VAT1L, SPATA9, APLP1, MPPED2, VPS13A, CYP17A1, OCLN, VWC2, CXADR, SLCO5A1, ST6GALNAC2, NKX6-3, HCCAT5, SLC47A1, LRRC8B, ENO4, SNX10, C16orf82, ATAD3C, IQCJ, MIR1244-2, GDAP1L1,
CHAD, SNORD96B, FOXI3, SLC34A1, DAB2, B3GAT1, GALR3, CACNA2D3, SULT2A1, BEST4, COCH, LOC646498, ESRRG, OPRL1, MPEG1, HYKK, TMEM181, ADAM23, MIR3189, TNFRSF8, SPRY1, GAL3ST2, DIPK1B, FAM153CP, IL10RA,
PLPP4, DMRT3, NPW, SRSF12, TDRD10, LCNL1, FAM169BP, CARNS1, MIR548W, ACAP1, POU4F3, ZNF175, RASSF2, CACNA1B, SEPTIN12, TMEM176A, BMP8B, CRYGD, SYNPO2, RALYL, LOC286186, CAMKV, LY75, MYO15B, PRRG3,
ZNF76, CNR1, LOC389705, AMPD3, SRARP, CWH43, TMEM191A, SEMA4A, HBBP1, LRRC25, LOC100287814, CHRNA9, CLRN1, CCDC141, FZD3, MIR3151, OXCT2, HBQ1, ABCA3, APCDD1L, CCNP, NHERF4, CFAP74, ACTL6B, APOE,
REM2, CFAP44, SYT5, TUFT1, AP3B2, PDLIM1, PTPRU, HHIP, GAST, TOX3, MIR1324, GPR149, MOV10L1, SNORD29, ZDHHC23, GMFG, LTK, SPX, GALNT12, ZNF518B, WFDC13, ASRGL1, CDCP1, GAREM1, CCDC197,
GOLM1, RAB6D, HSD11B1L, KCNH4, ANXA3, DPY19L2P4, LOC100505746, GTF3A, PDLIM2, C1QTNF2, CGB7, C17orf107, LOC100499405, SORBS1, GALR1, FAM169A, FANK1, GBX2, RPL31P11, NPTX2, RHOD, LOC100130581, SCNN1G, LHFPL4, PKD1L2,
SLCO1B3, PCDHB8, LYN, GASK1A, CCDC112, SAXO5, KRT8, TRPV4, MLLT10P1, ASB2, SPATA31D5P, TCAM1P, HTR1D, LRRC31, DOK5, SNX12, NPY5R, GCKR, CTNND2, DNASE1L2, TMEM114, CCDC175, SLCO4A1, HR, SPINT1,
FOXD4, ZDHHC11, KCNQ4, MIR3910-2, IL20, RNF207, OR2V2, SPTBN2, LVRN, MIR4422, RUNDC3B, ANOS1, BAALC, CLEC4GP1, CADM4, SPINK2, ABHD1, CIMAP1B, ZC3H12D, BLVRB, KIRREL2, DTX1, PLAAT1, GAL3ST3, GAPT,
ZNF460, DDC, DGCR5, C1orf210, GRIN2D, DNER, CHRND, LOC646268, AKR1C4, PPP1R14A, ZNF660, FBXO27, SLC7A4, LOC339822, ITGB4, GOT1L1, CLSTN3, GFI1B, G6PC1, MRGPRG, DEFB134, ABCC3, PENK, VSTM2B, PTENP1,
CST6, FABP12, RIOX1, ANKRD6, PSTPIP1, AIRE, GSTM3, GAS2, DUSP26, RIPPLY3, SPNS2, KLHL33, CDC27, MPPED1, S1PR1, L1CAM, GIMAP5, PDE10A, ERVMER34-1, HCN2, MLYCD, ARLN, SYTL4, TMEM207, SPTBN4,
NPFFR2, NOS3, SHISA8, SLC30A10, PROX1, KLHDC7B, MIR3613, CBLN2, CLSTN2, LRFN5, CREB3L3, PRDM13, RNF133, LOC284801, LYZL4, CRYAA, STAC2, MIR551A, ZNF473CR, KIAA0319, NAT8, RPS6KA2, SACK1B, OR4D1, CIB3,
CD177, SSTR2, TMEM151A, LCE2D, ARHGEF19, HCK, FOXQ1, PABPC3, RLN3, SAMD11, SEMA4C, TMEM255B, PACSIN1, MIR4478, CLK3, P2RX5, L1TD1, SERPINB7, LRRC3, CLEC10A, TMC6, RPL13AP17, RNF185, EML6, BTN1A1,
PDZRN4, ADAMTS14, NKX2-3, DNAI1, PKD2L1, CLDN7, GLDC, MT1JP, SEMA3F, GPR50, THSD7A, FAM184B, BSX, GDPD5, GRM8, GPD1, MEOX2, PTH, BTLA, RFPL1S, GPR84, FAM162B, P2RX2, GABRA5, MIR1275,
RBMXL2, KCNK1, ADRA1A, GABRA4, LEFTY2, TUBA8, NTN3, TOP1P2, SPATA2L, PPP1R12A, RBM17, CYP2A13, ALKBH3, RBP7, ATP8A2, RTN4R, MIR4693, PRR18, PPP4R4, FAM78A, CLEC1B, SYT3, CABLES1, ALOX5, CCDC180,
SLC9A7P1, LOC100289656, TFIP11, GABRA2, MARCHF3, CAMK1D, TTLL10, UGT1A7, C2CD2, ANKUB1, GALNTL6, PGCKA1, ADGRD1, MIXL1, SLC30A7, B4GALT6, HEPACAM, ESRG, GLIPR2, LRRN1, PTCHD1, GPR150, IFITM5, CHODL, PRKACG,
NRG3, SGCZ, CDH2, PCOLCE2, PNMA3, PLXDC1, CD83, PRSS3, GPR158, SNORD25, ALOX15, LOC283194, KLK10, ERC2, EML2, ZNF324B, LOC100144602, WSCD1, TOM1L1, ACP5, MDGA2, TM6SF1, LBP, CFAP57, SHD,
WEE2, ELAVL2, FBXW12, MIR320B1, LGALS13, ZNF663P, KLK2, FNBP1L, LOC400456, H2BC10, CDON, PRG3, SV2B, MIR4772, TMEM255A, C11orf87, GREB1, GPC5, LOC255167, NFE2L3, HCRTR2, KLF1, SLC4A5, OR51V1, AIF1L,
OR51F2, GSG1L, TPD52, ATP1A4, C12orf42, KLHL32, RNF125, RAB15, MIR204, OR1F2P, TEX44, ABCG2, MAJIN, MAP3K15, ALMS1P1, DNAAF3, MIR188, SPIN2A, ITM2C, OCM, APOL5, ZNF804B, TMC8, STX11, DLG3,
TLR2, NIPAL4, RTKN, ZNF711, ABCA17P, CELSR1, GABRB3, SYNE1, FAM201A, VIL1, F11, SLC35F1, TMEM215, LOC285484, LDLRAD4, BMP3, CCDC68, NME5, SLC4A1, CHRM1, FER1L6, MYRIP, GABRR1, ROCK1P1, COL4A3,
HES4, TMEM74, SLC5A8, CRACDL, BCRP3, HAPLN3, CEACAM16, CTSL3P, GPC3, HNF1A-AS1, LHFPL3, FAM163A, PCDHGA3, NMBR, SPON1, BAIAP3, DLGAP4, CNFN, TNK1, KRTAP9-3, OLR1, GIPC3, ACHE, RYR1, TESC,
IRF3, SDR16C5, FUT3, EPHA10, OLAH, AZGP1, ZNF705A, SEZ6L2, FUT5, UNC13A, C1QTNF4, SULT4A1, RASL10A, USP50, GAL3ST1, PRELP, CRX, GAS2L2, EPHA6, IL17RD, FAM3B, DNASE1L3, KRTAP5-4, FGF4, PROB1,
DUSP9, PDE3A, RBM11, CRNN, PRM2, RASGRP4, BCL2L12, GJD4, DLGAP1, UTF1, SOX18, TAMALIN, CHRNA6, ADAMTS19, RAB3C, RDH13, NPBWR1, NAALAD2, RASAL3, SPINT4, PLA2G12B, STRIP2, MIR548F5, NBPF1, LOC100128420,
MYOZ3, FBXO2, RHBDL3, TF, COX6B2, MAP7D2, LOC347411, ZNF385C, MYORG, IRAG1, BCL2L13, LOC643988, SMARCA1, GRM3, CLXN, TFAMP1, MIR205, MPZ, CNN1, UBA1, GJB5, SLC6A11, OR52I2, CERS4, DPEP2,
ANKRD30BL, GPR62, GRIN2A, C6orf141, CREB5, FEZF2, LOC100130386, SLC25A36, BARHL1, FLJ42102, LOC100507588, KCNC2, FGFR4, LOC400927, SLFN13, SERINC2, CDHR1, BAALC-AS2, CYP2F1, SYNPO, TNFRSF18, LOC388387, RTN1, MTURN, KRTAP16-1,
SCGB2B3P, ZC3H11D, KCNB1, SYT14, FFAR3, MARCO, LOC646278, CCNI2, PARD6B, GRM2, TBC1D3F, SV2A, TNS3, ELOVL4, SLC25A47, MCEMP1, MIR147A, TMEM229A, SYT4, RAMP3, GAD2, OTOP1, GATA1, CLDN25, NPHS2,
LOC100287482, GIPC2, LRRC61, STXBP6, HBA2, H3C8, ASCL2, EXOC3L2, SLA2, MAP7, MALL, GRIN3A, ASNSD1, EYA4, DOK1, FAM219A, INSL6, NUTM1, NAT8B, ATP2B2, PRND, C2CD4C, CMTM2, PTH2R, RYR2,
SH2D4B, CPT1B, IQUB, SYNGR1, CD180, LOC646576, PTPRZ1, LAMA1, TBXT, CCDC88B, P2RX5-TAX1BP3, EFR3B, ZIC3, NEBL, GLB1L2, FBN3, PPP1R36, HSD3B1, NCKAP5, GAB3, DXO, PRDM4, HFM1, ZNF541, VENTX,
C5orf52, TNFSF9, NTM, PLLP, RTN2, SH3GL3, CD4, CAMK2N2, PLCE1, LOC100131138, LOC100128531, B3GAT2, SLC6A3, TLCD3B, PARM1, MIR548Q, MINAR1, LGALS8, TMEM145, TCERG1L, GAREM2, SEPT5-GP1BB, F13A1, BCAR4, EFHC2,
LINC00612, AHSG, TMEM217, TMPRSS13, PKIA, CXXC4, ONECUT2, COL23A1, RLN1, PHF21B, LAMP5, LOC100505666, CA3, FBXO16, IL17C, LOC151475, C2orf72, DCLK1, MST1L, SLC4A4, LOC100144604, XKR4, CCL22, MIF, ADAMTSL3,
CLPS, KRT42P, C20orf203, ADGRB3, PLPPR3, TNNI3, PCDH10, PTCHD3, ARMC8, DRD3, INHBE, ARC, TMEM125, TTC23L, LLGL2, GPRC5B, CCL26, F12, LINC00254, MYH4, ENTPD2, NR1I2, AADACL2, AQP10, SCGN,
VWF, LOC100507605, ASCL1, SCUBE2, LOC392232, BHMT, CILP, SFMBT1, SUSD5, TRIB3, PON3, MIR1253, GSAP, ICAM3, CRACR2B, CFAP144, ARL5C, YBX3P1, WAS, TMEM45B, CSF2RB, PNOC, DOK7, ALDH8A1, ADORA2A,
ZMAT4, MMP15, SNORD27, MIR4308, SLC1A1, SEC14L6, ARHGAP8, FBXL16, ACTR3C, RPS23, FUT2, CAND2, LOC100129662, TSPEAR, CRIP1, USP11, CPA2, SALL2, ADAMTS9-AS2, MEGF8, GALNT3, NPY2R, KCNB2, ICAM5, ALK,
JADE3, ZNF793, MAK, CHAC1, GABARAPL3, AP1M2, TUB, C1QTNF12, TAFA5, MMP24, DNAH10, TBC1D22B, LOC283710, MOGAT3, IL23R, LOC151171, PRR5, SYNE2, MAP3K21, RET, RARRES2, ZNF365, SNCA, MIR4734, PITX2,
NEUROD1, DYNAP, ALOX12P2, RELB, AOX2P, TTC39A, CALHM4, NRG1, OXT, PYGO1, POU3F2, KRTAP3-3, GOLGA5, ST6GALNAC1, CHRNA7, RAB18, SINHCAF, CXCL17, GABRB1, DLX6, LOC100507043, PSD, LIPE, ANO9, SRMS,
MIR4497, JAG2, KCNIP4, TMEM132A, ANTXRL, FBP1, CERS1, SYBU, VANGL1, ABT1, KCTD14, COBL, CRB3, FLT1, SLC45A2, GZMK, UNC5D, LOC645206, IFNA14, KCNK6, MTMR7, PCSK2, DOC2A, TEF, SCN5A,
OAS1, LOC100507173, SLC9C2, PTTG2, ENTPD8, ARHGDIG, JHY, OR1I1, PLPPR1, IL5, SNX16, ST6GAL2, ASIC4, EPHX4, PHOX2B, ZNF467, KLHL35, CDA, IGSF3, DGKZ, LOC100505875, NKX2-4, TRPC6, AKAIN1, F8,
LOC100507582, LOC100506388, KCNN2, NODAL, GRIA4, VSIG1, LHFPL7, KCNQ2, PRKN, CASKIN1, DHRS2, SCGB2A2, IL17RB, BSPH1, SCGB1C1, KLF17, GH1, MYH14, SMIM43, CORO2A, BDH1, R3HDML, IL6R, NLGN4X, AHSP,
KIF26A, TMEM176B, ART1, ANO5, IFNW1, TAS2R7, KCNIP3, SOCS1, SNORD30, HCG4, BAG3, SHISA9, CYP2S1, RARB, PLEKHA7, ZNF583, TNP2, ABI3, FAM120A2P, GGT6, AGTR1, LOC283143, PCDHAC2, UTS2, NMUR1,
PRSS22, GLI1, GRIP1, NKPD1, MAPT, SLC15A1, ELN, NOL4, SOX3, NPHS1, DOCK8-AS1, SERPINB12, MIR4252, SULT1C4, NETO2, FBXL15, SMOC2, TTYH1, SNTG2, CST9, LRRC36, AQP3, MOS, TSPAN1, S1PR5,
TNFRSF21, CMTM3, FLJ36000, DUOX2, PITPNA, CRCT1, SLC17A1, CYP2W1, PHYHIP, KCNH8, MYO1F, ARMCX4, PLK5, PRKAR2B, ALDH5A1, FA2H, LOC389458, RSPH4A, CNMD, MYOCD, SORCS3, COL9A3, MSX2P1, PCDH8, LOC401074,
DNAH11, HTR1E, EMID1, TNFSF14, KRTAP10-6, BRSK1, PRSS8, PLAAT5, TPM3, CAPN13, CELSR3, LYZL6, ISM2, IGDCC3, MTLN, NKG7, PRIMA1, CASC15, CLDN6, LDLRAD3, C5AR1, GALNT17, LILRB5, BTNL9, RPRML,
CHRNE, C3orf52, NKX6-2, ANGPT4, ASGR1, CDKL2, MMP28, IKZF3, TMEM54, ASB14, OR51A7, LOC100131257, CYP2B7P, TMEM235, FMNL1, NKAIN2, RSPH1, MC5R, JAKMIP1, DKK4, MIR4457, SCGB3A1, DACH1, ZG16, TMCO5B,
RNF180, FGFR3, PRSS30P, MRGPRX1, CACNA1G, CAMSAP3, GPR37, ADAMTS20, PCYT1B, LOC100507421, ADAM5, EPCAM, B3GNT3, TBC1D3, SLC16A12, GNG13, COL25A1, CCL7, ASB4, PLCXD3, CFAP144P1, MT1A, KLB, SNX22, OR10A3,
SCAMP5, COL26A1, NEFH, MED21, ABCC12, PRM3, GNG7, LYPD6B, TLE6, KCNH1, IFNB1, SLC12A7, SLC16A14, AIFM3, NR0B1, SSUH2, PDE1C, LINC01555, GFRA3, MT1X, TBX10, ANO3, FBLL1, EPHA5, FAM131C,
OPTC, RAB39B, CPAMD8, UPK1B, MGC14436, BCAM, MIR9-1HG, TMEM190, MMD2, LOC100130015, DPYSL3, MEF2B, ROBO2, USP43, RNASE10, LEUTX, AGTR2, ACAN, ADM2, EHBP1, ZYG11A, LINC00272, NEIL1, MIR663B, SCGB1D4,
DNAI2, KLC3, SHROOM2, SEZ6L, SPINT2, ADAM22, LOC645355, PRDM16-DT, STOX2, LOC100287792, LOC283888, SLC13A5, CHP2, FUCA1, CNTN4, WBP2NL, STK32A, OR1N2, CCSER1, DEGS2, ELOVL7, LOC100128338, ADAMTS16, PIANP, PNPLA1,
PPEF1, SPSB1, IL1B, TTC14, LOC729966, C22orf31, ADCY2, LOC100131096, PRKCZ, CELF5, CXCR4, MAGEB4, ZNF391, MPL, NCMAP, FAM43B, HERC5, SRPRB, CKB, EBNA1BP2, RASL10B, NECAB2, M1, ST8SIA6, CCDC63,
SYCE3, DIRAS2, NDST3, GABRD, SYT1, PODXL2, PPFIA2, KRT18, KCNC3, RGS19, PHGR1, LOC339666, LOC389033, ATCAY, IL12RB2, DSG2, PPM1E, RSPO3, ITIH3, PTPRD, LOC253962, CSPG5, CACNA1E, KLRK1, MCHR1,
UNC45B, PCLO, INSM1, GRID2, CCDC66, ELSPBP1, FABP2, LRRTM1, SBK3, GPC6, ASS1, HTR3C, CCDC85C, DOC2B, EFNB3, C10orf53, TRIM67, LOC100506733, MIR3150B, PNMA8A, C20orf202, FGF18, SP7, NRROS, TMEM132E-DT,
HVCN1, PDGFD, TERT, CACNG1, GRTP1, SLC26A5, C3orf36, COL5A3, SPZ1, BRINP1, KANK1, RAB11FIP4, PPM1N, AVP, JUP, GSTM2P1, NFE2, MAP9, OR2K2, NLGN1, PTCHD4, SHISA6, SH2D7, PADI4, MAG,
CYP46A1, DSCR10, APBB1IP, LOC144571, MIR3928, SLC9A4, PLD5, MIR190B, TINCR, LY86, EVI5, LOC415056, C14orf39, TMEM98, MYOZ1, CAMP, UTS2R, RSPO4, ACSM3, PEX19, LOC154872, UPK3A, TULP1, KCNK18, CHRNB2,
SNORD28, SH2D3A, MYCNOS, ADAMTS17, GRIK1-AS1, FGD3, JAM2, FGL2, HMGB3P1, KIAA1210, CNKSR2, DYNLRB2, SBK1, IL9, NELL1, CMKLR1, RFX4, FRAS1, SHISA2, SLC8A3, HRC, SELENOV, SSC4D, OR4F13P, IZUMO1R,
C6orf58, MIR548D2, GRB7, VASH2, PRNT, GLYAT, MYRF, C3, ODF1, GRIK1, ACSL4, AOC4P, MTHFD2, PPM1J, FLJ40194, ALDH1A1, SPDYE4, CCL23, LOC729177, MIR147B, PDCD5, CLRN1-AS1, DRC2, JCAD, CLDN3,
KCNJ3, LOC100628307, EREG, GSTA5, ZC2HC1A, RTN4RL1, NSUN7, LYPD1, OR51D1, LOC653486, TMC5, FRMD4B, TTLL13, UPK1A, EFNA3, HAPLN4, DCHS1, ADAMDEC1, PLEKHF2, ACTN2, CACNA1I, NPTX1, PALM, MAST3, ELAPOR2,
TBC1D8B, MFSD6, PDE9A, PRKAA2, FOXN1, CYP4F22, KCNJ8, RBM46, KCND2, OR8S1, TMEM163, KCNJ12, MAPK15, LRCH2, HK1, A2ML1, REST, CNPY1, SLC5A2, PRDX2, TM4SF5, LMOD3, FANCI, MIR1244-3, L3MBTL1,
PTER, FOXO4, MIP, PDGFRL, PROSER2, GPR160, ATP2A3, CCDC178, SULT2B1, GCGR, ANKRD40CL, RND2, MUC4, SORT1, SYK, NOXO1, ENHO, RHBG, DAB1, CYP2R1, SYN1, PM20D1, DRD4, KCNJ16, LOC200726,
HBG1, TMEM198, NXNL1, DUSP8, IL31, DLK2, ZNF485, OR6A2, PRKCG, TCP10L, TSPAN11, TMEM248, SPIB, DRC7, CD79A, CA7, PGAM2, RASL11B, MERTK, SCTR, XK, CTPS2, CCL24, EFNA5, EPX,
PP12613, KLF8, REEP5, WDR64, RBP1, ACER2, CHGB, CPA5, ELAPOR1, OR2B2, RAB6C, CHDH, RNF144B, SHISA3, LOC100130417, IQCJ-SCHIP1, SEC14L4, ZNF804A, ARHGAP44, FGF10, CYP3A7, ITM2B, PCDHGB6, ALS2, RGS7,
TLE2, MCTP1, ARHGAP20, CFTR, TRAPPC5, NTRK3, MIR4698, SCT, MIR504, DCX, YES1, NOS1, FLJ22184, ALKAL1, PLAT, SLAIN1, CYP1B1, LCN2, CHMP7, AMHR2, CCDC124, SEMG1, ESYT3, PRRG4, GREP1,
PLXNC1, KIAA1755, LRRC74A, SP5, OPRK1, LAMA5, LGMN, TEKT2, LOC100505633, AOC3, ENTREP2, LOC390858, CFAP221, CFAP58, ADRA2C, MARCHF9, MAGEL2, GRM7, PRPS2, CNR2, BCAS1, LUZP2, MIR569, PIK3AP1, PLIN5,
CD300A, PLXDC2, TNFRSF13C, DAO, MAST1, PCDH7, GNGT2, MTNR1A, NCAN, CELA3A, STXBP2, DAPK2, IFNA22P, PGR, DLL3, FUT2BP, TYMP, MTFMT, IGFBPL1, HLA-DQA1, ASTN2, FHIP1A, RASAL1, ZNF204P, RPS26P11,
TEX101, MIR4285, MUC17, LOC389332, HJV, SULF2, ENAM, PTGIS, AK4, FSCN2, GPR88, RGS6, DES, FOXI2, IQGAP3, COL14A1, PRLH, SYT7, CECR3, ASCL4, GRIN1, KLK4, CDHR5, LOC100128076, WWC1,
CA11, SLC8B1, CLVS2, PCDH17, CFAP97D1, TMEM233, DTNA, C2orf80, VGLL1, COL9A2, SLC17A8, SAA3P, LINC01621, MIR4277, B4GALNT2, SACK1C, MIR935, ANKRD55, OR2S2, AADAC, CYP2A6, KCTD1, MIR4670, NPAS1, ADGRA1,
AADACL4, KCNJ11, HSPA12B, SHCBP1L, KLK1, HMGA1P7, ERO1B, RPS6KA1, MIR4764, AMPD1, CRB2, EBI3, TNNT1, FAM117A, CEACAM3, ENTPD3, GSTA1, LOC341056, MAP3K20-AS1, LOC285375, NCCRP1, C7orf33, DOCK8, FREM3, FBXO44,
CYGB, LRP2, TTC24, ACY3, LOC100288524, PRODH, ACOT12, FLJ36777, FBN2, LRATD2, MT1IP, KRTAP5-11, KBTBD11, ARHGAP45, LRRC37A5P, EPHX3, ACSBG2, AQP8, ZNF283, KNG1, LOC440925, ITIH6, LY75-CD302, TECTA, ZNF853,
DNAJA4, ZNF32-AS3, REM1, C2orf15, IL1RAPL1, MIR663A, CGREF1, DMRT1, PALM3, IL27RA, BOD1L2, KLHL23, CCKBR, ADAM8, ICA1, GALNT13, LRRC55, MCOLN3, CA2, TGIF1, SPECC1, LOC648809, LOC100128811, CGNL1, MIR4518,
SLC38A3, MTHFS, MEIOC, LOC338651, TFAP2D, CHST8, NR4A1, CA9, TUBB4A, LINC01558, AGT, L3MBTL2, FRMD3, MBOAT4, MATK, DYDC2, ALDH2, IFNLR1, ICAM1, ITGA8, LOC100131320, RGCC, PRR35, KCNT1, SMTNL2,
EMBP1, VWA1, KCTD8, MIR3687, FAM78B, CYP7B1, CALY, FHDC1, GRIN3B, LOC388553, KRT7, C16orf89, TMEM121B, HDDC2, LOC100240734, ATRNL1, RDH8, KRTAP10-2, UNC5C, CTSV, PTPRE, NCF2, SHE, SUN3, MIR483,
GSC2, MIR548H2, EPS8L1, CPZ, CREG2, NACA4P, CKM, PGBDF, MYOT, ALOX15P1, APOL1, SELE, TGIF2, GABRB2, MYH13, EDARADD, PRKCB, SYNGR3, FAM110C, PIK3CD, SIK1, ACP7, PEX5L, LRRC3C, C9orf72,
RNASE13, CACNA2D4, VWDE, NTRK2, PTGER3, ETNPPL, LRG1, PIK3CD-AS1, HRG, LRRC14B, MXRA5, TMEM179, KCNN1, SNX29P2, GLB1L3, NEDD9, KRT71, CSHL1, DYDC1, DOK6, LOC339807, CEMIP, CTNNA3, MFAP5, H1-3,
GPR33, HLA-DRB6, GAPDHS, CPLX2, MEGF6, BTBD17, FIMP1, ATP12A, CBS, LOC100133991, LRRFIP1, SGPP2, PRX, HPVC1, NANOG, EDIL3, RNF222, PNMT, RFX6, USP44, VEPH1, PRSS3P2, KREMEN2, KCNMB4, PLA2G3,
HPCA, LY6H, LSAMP, TBC1D3P5, ZCCHC18, SERPINA5, HAAO, A4GALT, AKAP19, SHISAL2A, RASGEF1B, RNASE6, FLT4, SLC5A5, CRISPLD2, TCF15, KRTAP9-8, TP53INP2, GSTA2, DNAH7, AKAP6, B3GNT5, ARAP2, SNORD26, HMGXB4,
LOC644554, ENTHD1, ZSCAN4, P2RY2, MIER2, PEAK3, LAX1, ZNF334, MIR3150A, GABRR3, TMPRSS7, AFF2, LOC283392, LYVE1, CRYBB2, MAT1A, ELAVL4, COPE, COL4A4, HAS3, SLC11A1, MSC, SOX2, BAIAP2L1, FNDC5,
MFSD6L, C7, LOC286135, NMRK2, CEP162, MYBPC2, TEX261, AKR1B10, NPVF, SCGB1A1, GNG4, CES1, F2RL1, BBOX1, H1-7, TMEM202, LOC100129213, SV2C, MICOS13, LRP5, SHFL, SYNDIG1, ALKAL2, MIR3648-1, SULT1A2,
MIR885, EBF4, ECEL1P2, CNTN5, MIR532, GATA6, IL15RA, C19orf38, CA13, GSTP1, GDF15, MLXIPL, LOC440335, CYRIA, KRTAP9-1, ELMO1, LKAAEAR1, WFDC9, ODAPH, SLC7A3, DEUP1, CACNA1S, XKR7, FUT1, CCDC184,
MTUS1, TRMT10C, SLC68A1, NICOL1, SLC23A2, KCNQ5, ARR3, MARCHF11, MIR4268, BID, NHLH1, STXBP5L, HSPA7, TSLP, CELSR2, SHANK3, MARVELD3, DEFB127, SMAP2, MIR205HG, GIPR, SERTM2, LZTS3, RIT2, DISP3,
ARHGAP4, LOC100130093, LOC149773, THEMIS, TTR, BCL6B, LOC100132781, STMN3, SLC40A1, TTC7B, ERICH3, CARD14, RORB, MIR4443, CLEC7A, PRXL2A, RAB19, CD163L1, MIR3665, LOC643669, C7orf25, GRIA1, FGA, GMNC, PACRG,
CDH1, LINC00158, TBC1D31, RIMS1, FBXO40, TMEM170B, DDX49, PEPD, BCL2L14, RASGEF1C, PDXDC1, PSMD11, P2RY1, SLC38A1, EPB41L4A, MANSC1, KCNQ1, PPP1R14D, LRRIQ4, KIAA1217, RBM47, MX2, LOC100506779, EXPH5
